spastic ataxia 2
Rattus norvegicus, Alliance of Genome Resources disease annotations

A spastic ataxia that is characterized by cerebellar ataxia, spasticity and peripheral neuropathy in the first two decades of life, has material basis in homozygous mutation in the KIF1C gene on chromosome 17p13.

Identifier: DOID:0050941
Synonyms: spastic ataxia 2, autosomal recessive; SPAX2
Parent terms: is a autosomal recessive disease; is a spastic ataxia; is a hereditary spastic paraplegia
Evidence codes: IEA electronic annotation

Associated genes (1):
- Kif1c (kinesin family member 1C): implicated via orthology, IEA based on KIF1C (Hsa)
